Endometrial_Du08_25genes
Homo sapiens, GeneSigDB

Table IV. Genes down-regulated by 5-fold in the tumor-associated endothelium.

Tissue: Endometrial
Study organism: Human
Platform: affy_U133Plus2
Source paper: PMID 18949382, Table41

Genes (25):
ACOT2, ADD3, ARL4A, BEX3, CDKN2A, COL3A1, COLEC11, CTNNB1, CYP3A7, DARS1, DHX16, EIF4EBP1, ENSA, LOXL3, MARCO, MVD, NSDHL, NUP107, PA2G4, PAFAH1B3, PPM1D, PYCARD, RAB2A, SLC29A2, SRSF3
